# hsa-miR-1237-3p

Organism: Homo sapiens
Source: DIANA-TarBase v9

Targets supported by CLASH (2):
- ZNF106 (zinc finger protein 106)
- RPL4 (ribosomal protein L4)

Targets supported by PAR-CLIP (14):
- MOAP1 (modulator of apoptosis 1)
- STAG2 (STAG2 cohesin complex component)
- RRAGA (Ras related GTP binding A)
- JAK2 (Janus kinase 2)
- CNTFR (ciliary neurotrophic factor receptor)
- NRXN3 (neurexin 3)
- PDPK1 (3-phosphoinositide dependent protein kinase 1)
- HOXA9 (homeobox A9)
- FBXO24 (F-box protein 24)
- TENM1 (teneurin transmembrane protein 1)
- HNRNPH2 (heterogeneous nuclear ribonucleoprotein H2)
- KLHL9 (kelch like family member 9)
- ABHD13 (abhydrolase domain containing 13)
- TDP1 (tyrosyl-DNA phosphodiesterase 1)

Targets supported by qCLASH (2):
ANXA5, DDX21
